Organism: Homo sapiens
Source: Harmonizome dataset WikiPathways Pathways 2024
Set type: pathway
Association: protein-pathway associations from curated pathways
Measurement: association by literature curation

Genes (9):
EPHA4, TBX6, NOTCH1, HES7, MESP2, LFNG, DLL1, DLL3, RIPPLY2

Gene list: Somitogenesis in the context of spondylocostal dysostosis
Link: https://www.wikipathways.org/pathways/WP4785.html
